Organism: Drosophila melanogaster
Source: TFLink, small-scale evidence

Targets (1):
- erm (earmuff): electrophoretic mobility shift assay [REDfly]; PMID 20965965, 28899667

Transcription factor: E(spl)mgamma-HLH (Enhancer of split mgamma, helix-loop-helix)
